USP48
Homo sapiens, miEAA, NPInter mature

microRNAs (82):
hsa-miR-106a-3p hsa-miR-1236-3p hsa-miR-124-3p hsa-miR-1260a hsa-miR-1260b hsa-miR-1264 hsa-miR-1297 hsa-miR-1302 hsa-miR-130a-3p hsa-miR-130b-3p hsa-miR-1324 hsa-miR-138-1-3p hsa-miR-142-3p hsa-miR-1468-5p hsa-miR-148a-3p hsa-miR-148b-3p hsa-miR-152-3p hsa-miR-154-3p hsa-miR-16-1-3p hsa-miR-205-3p hsa-miR-2110 hsa-miR-214-3p hsa-miR-2278 hsa-miR-26a-2-3p hsa-miR-26b-3p
hsa-miR-301a-3p hsa-miR-301b-3p hsa-miR-30a-3p hsa-miR-30b-3p hsa-miR-30c-1-3p hsa-miR-30e-3p hsa-miR-3122 hsa-miR-3163 hsa-miR-340-3p hsa-miR-3666 hsa-miR-409-3p hsa-miR-4261 hsa-miR-4263 hsa-miR-4282 hsa-miR-4295 hsa-miR-4298 hsa-miR-4301 hsa-miR-4313 hsa-miR-454-3p hsa-miR-489-3p hsa-miR-494-3p hsa-miR-496 hsa-miR-500a-3p hsa-miR-501-3p hsa-miR-506-3p
hsa-miR-509-3p hsa-miR-511-5p hsa-miR-513a-3p hsa-miR-514a-3p hsa-miR-514b-3p hsa-miR-518e-3p hsa-miR-519a-3p hsa-miR-519b-3p hsa-miR-519c-3p hsa-miR-522-3p hsa-miR-523-3p hsa-miR-532-3p hsa-miR-548a-5p hsa-miR-548b-3p hsa-miR-548c-3p hsa-miR-548d-3p hsa-miR-548h-5p hsa-miR-548i hsa-miR-548j-5p hsa-miR-548l hsa-miR-548w hsa-miR-550a-3p hsa-miR-559 hsa-miR-576-3p hsa-miR-590-3p
hsa-miR-593-3p hsa-miR-622 hsa-miR-654-3p hsa-miR-657 hsa-miR-761 hsa-miR-875-3p hsa-miR-944
